Term: hemoglobinuria
Species: Homo sapiens
Database: DISEASES (Jensen lab), knowledge channel; confidence from 1 to 5
Description: The presence of free HEMOGLOBIN in the URINE, indicating hemolysis of ERYTHROCYTES within the vascular system. After saturating the hemoglobin-binding proteins (HAPTOGLOBINS), free hemoglobin begins to appear in the urine.
Identifier: DOID:582
Parent terms: is a proteinuria; is a hemolytic anemia
Child terms with annotated genes: paroxysmal nocturnal hemoglobinuria (2)

Genes annotated directly (2):
- PIGA (phosphatidylinositol glycan anchor biosynthesis class A): confidence 5, MedlinePlus
- PIGT (phosphatidylinositol glycan anchor biosynthesis class T): confidence 5, MedlinePlus
